MGI Mammalian Phenotype 2017
Organism: Mus musculus
Source: Enrichr
Each entry lists genes associated with a phenotype.

## MP:0010711 persistent hyperplastic primary vitreous
Genes: Rxra, Notch2, Aldh1a3, Rarb, Stra6

## MP:0010713 corneal-lenticular stalk
Genes: Pxdn, Col4a2, Pax6

## MP:0010714 iris coloboma
Genes: Ndst1, Cited2, Glce, Smoc1, Myo10, Ltbp3, Hs2st1

## MP:0010715 retina coloboma
Genes: Kdm2b, Smoc1, Lrp6

## MP:0010728 fusion of atlas and occipital bones
Genes: Rarg, Hoxd1, Cdx1, Cbx2, Fgfr1, Rarb, Tshz1

## MP:0010729 absent arcus anterior
Genes: Tbx1, Hoxd3, Hoxd1, Nkx3-2

## MP:0010732 abnormal node of Ranvier morphology
Genes: Hspg2, Cntnap1, Nrcam

## MP:0010734 abnormal paranode morphology
Genes: Hspg2, Cntnap1, Gnpat, Qki

## MP:0010738 abnormal internode morphology
Genes: Hspg2, Xk, Prx

## MP:0010742 increased Schwann cell number
Genes: Hspg2, Prx, Mpz, Lamc1

## MP:0010743 delayed suture closure
Genes: Dlx5, Thra, Kat6b, Alkbh1, Sik3, Fgfrl1, Fgfr2, Runx2

## MP:0010746 abnormal pre-Botzinger complex physiology
Genes: Robo3, Slc17a6, Ndufs4, Dbx1, Kdm6b

## MP:0010748 abnormal visual evoked potential
Genes: Olfm2, Tenm2, Cdkl5, Cntnap1, Csf1, Opa1, Foxg1, Hapln2

## MP:0010750 increased susceptibility to parasitic infection induced morbidity/mortality
Genes: Batf2, Il4, Il27, Il13, Ifng, Gbp2, Aqp4

## MP:0010751 decreased susceptibility to parasitic infection induced morbidity/mortality
Genes: Mrc1, Il13, Ifng, Ank1, Jak3, Il6ra, Icam1

## MP:0010752 impaired mucociliary clearance
Genes: Crb3, Muc5b, Nme5, Kif27

## MP:0010754 abnormal heart left ventricle pressure
Genes: Bbc3, Ddr2, Mylk3, Tph1, Alpk3, Nkx2-5, Raf1, Adcy6

## MP:0010755 abnormal heart right ventricle pressure
Genes: Gucy1a1, Bmp4, Epas1, Nppa, Hif3a, Nos2, Vegfb

## MP:0010758 increased right ventricle systolic pressure
Genes: Bmpr2, Cavin1, S100a1, Adora2a, Erg, Ada, Vip

## MP:0010767 abnormal female meiosis I arrest
Genes: Marf1, Spin1, Terb1

## MP:0010770 preweaning lethality
Genes: Rnaseh2b, Emc7, Pepd, Hic2

## MP:0010799 stomach mucosa hyperplasia
Genes: Hrh2, Kcnq1, Gpx7, Agr2

## MP:0010802 abnormal intestinal enteroendocrine cell morphology
Genes: Tcf7l2, Usp22, Myc, Sav1, Cbfa2t2

## MP:0010803 abnormal stomach enteroendocrine cell morphology
Genes: Nkx6-3, Cckbr, Pdx1, Agr2

## MP:0010807 abnormal stomach position or orientation
Genes: Dnah11, Zic3, Cited2, Foxj1, Pitx2, Pkd2, Mks1

## MP:0010809 abnormal Clara cell morphology
Genes: Crb3, Mmp14, Crh, Cby1

## MP:0010813 abnormal alveolar lamellar body morphology
Genes: Abca3, Epas1, Hspa5

## MP:0010814 absent alveolar lamellar bodies
Genes: Abca3, Abca12, Nos3, Cited2, Hsd11b1

## MP:0010815 enlarged alveolar lamellar bodies
Genes: Sftpd, Npc1, Lyst

## MP:0010816 decreased type I pneumocyte number
Genes: Snx5, Fstl1, Nr3c1

## MP:0010827 small lung saccule
Genes: Ccn2, Pthlh, Nfib, Kcnj13, Bmper, Trip11

## MP:0010835 increased CD4-positive, alpha-beta memory T cell number
Genes: Rasgrp1, Ptpn22, Tnf

## MP:0010836 decreased CD4-positive, alpha-beta memory T cell number
Genes: Ptprc, Traf3ip3, Zfp335

## MP:0010839 decreased CD8-positive, alpha-beta memory T cell number
Genes: Ptprc, Traf3ip3, Zfp335

## MP:0010845 decreased effector memory CD4-positive, alpha-beta T cell number
Genes: Irf5, Clpp, Dctn1, Vamp3, ZNF565

## MP:0010854 lung situs inversus
Genes: Dnah5, Invs, Mgrn1, Mns1, Foxj1, Ccdc40

## MP:0010859 abnormal anterior commissure pars anterior morphology
Genes: Mapk8ip3, Map3k12, Plxna4

## MP:0010860 abnormal anterior commissure pars posterior morphology
Genes: Efnb2, Ebf1, Mapk8ip3, Ephb2, Epha4, Map3k12, Plxna4, Arhgap35

## MP:0010861 increased respiratory mucosa goblet cell number
Genes: Il4ra, Gmnc, Relb, Hoxa5

## MP:0010870 absent bone trabeculae
Genes: Kl, Tent5a, Fam20c, Mia3

